Organism: Homo sapiens
Source: Enrichr library Rummagene signatures
Set type: gene sets mined from supplementary tables of open-access papers
Resource: https://rummagene.com/

Labelled down (319):
GPAT4, RHOC, PPP1R14B, BACH1, ACSL4, RBMX, SDAD1, RAP2B, FOXD1, COX4I1, SERF2, AGPS, NECAP2, GPD2, OS9, ATR, ZNF562, PSMD11, SLC38A1, GNAS, NARS1, BAX, CIAPIN1, RIMKLB, MSN,
H4C12, PDHA1, RPL37, COPA, ZNF561, NSA2, SLC1A5, TOMM34, DNAJC19, LYRM4, PHF20L1, POLR2E, KPNA4, ANAPC7, HAUS6, G3BP1, H4C13, RPN1, ARCN1, ADAR, CLIP1, PPFIBP1, H4C8, SMAD2, KIF21A,
APEX1, MT2A, EIF2S3, CS, RPS6KA4, ATP6V1C1, AEN, ARPC5, ATF6, RTRAF, PDCD6IP, CSNK2A3, H4C15, NEDD8, HNRNPL, GSS, SP3, CAVIN1, H4C11, MYH9, INHBA, CDKN1A, PRRC2C, NONO, ERRFI1,
PDAP1, MTFR1, STK4, H4C3, MRPL42, NIPAL3, CDK17, VMA21, PAICS, H4C16, AXL, YIPF4, H4C14, PEA15, HEATR1, FBXO45, PHPT1, COA3, RAB34, FBXW2, STAT6, ILF3, SKP1, TNFRSF1A, SERPINE1,
H4C6, PTCD3, THRAP3, LSG1, GLRX, GATD1, SDC1, CRIPT, AGFG1, SEC13, PSMG1, BRK1, ACTB, TFPI, TGM2, HMGA1, FAM20B, PRKCI, FER, SDC4, WDR82, ITGA5, QPRT, SAR1A, PLEKHA5,
RAC1, NDUFA5, CUTA, COPZ1, H4C5, SOD2, MT1X, OTUD4, COTL1, PTP4A2, SSR1, PRPF4, ITGA3, GREM1, FAM204A, STK17B, RAD21, DCTN1, NLN, EIF5A, NOL6, ERO1A, SLBP, CALU, MLF2,
TIAL1, IBTK, RPL13A, FAU, SNX13, GNAI2, KIF1C, MTMR2, SPAG9, EIF2S3B, SEL1L, DDX24, TOMM40, GTF2F2, ZPR1, PTBP1, LARS2, FTSJ3, GPALPP1, MFN2, MPZL1, ZNF266, SLC39A14, HDGF, NDUFB4,
H4C1, SEC11A, RIC8A, DHFR2, SSU72, NABP1, TOR1AIP2, RPS23, DCTD, FKBP4, YWHAG, PRKAR2A, MED1, SEC31A, SMIM10L1, PCNX4, PTK2, PTPN11, ATP5F1EP2, PUS7L, CLCN3, MAPKAP1, UBE3A, H4C2, UBASH3B,
SEC22C, RPS29, WDR1, UQCR10, CDC42SE1, CKAP5, RPL28, CDK6, TRAPPC3, RAI14, PA2G4, POLR1D, SHISA5, CCNL1, POFUT1, FAM168B, CTSV, FGF5, CTSL, RBFOX2, TRIM44, RPL18A, NIBAN1, MCRS1, CSNK2A1,
CHD1, KATNAL1, ANO6, ZNF207, FAM162A, EIF2S2, CENPB, GSPT1, UQCC1, ENSA, HDAC3, RCN2, FARSA, LPP, LUC7L3, STX7, ARHGEF12, SCD, N4BP2L2, KPNB1, RABEPK, TIMCC, ZNF106, YME1L1, MMS19,
FNDC3A, PPIG, RNMT, H4C4, SNX5, BCL2L13, RPL22L1, GMPS, KIDINS220, DUSP3, ZC3H14, MPRIP, POLR2K, RSL1D1, MARK3, YY1, RAB3GAP1, PEBP1, EGFR, RGS3, NOPCHAP1, HDAC2, PODXL, TMEM33, PGGT1B,
NSD1, RSRC2, EIF5AL1, PES1, LAMTOR1, GOLIM4, NUP93, PIP4K2A, UBE2G2, ATP5F1E, DIS3, EMP3, PLEC, ELOC, CCDC80, PCYT1A, EIF5A2, CDC23, PROCR, MTPAP, USP10, PPIP5K2, RPL27A, H4C9, METAP1,
CTNND1, ENY2, TUBB, DNAJC10, PDS5A, DHFR, BDNF, TSLIG3A, GANAB, LIN7C, RPL23, NOLC1, SLC25A36, PANK3, SLC7A1, GNG12, SFT2D2, FKBP15, RPS24

Gene list: PMC8948288-41598 2022 9051 MOESM6 ESM.xlsx-siGGGGGC-All Genes With 1000 Reads Down
Study: PMC8948288
